microRNA set: T-cell leukemia
Species: Homo sapiens
Database: miEAA, MNDR precursor

microRNAs (524):
hsa-mir-3179-1 hsa-let-7c hsa-mir-648 hsa-mir-95 hsa-mir-3130-1 hsa-mir-526b hsa-mir-942 hsa-mir-302b hsa-mir-421 hsa-mir-342 hsa-mir-938 hsa-mir-3186 hsa-mir-7-3 hsa-mir-9-2 hsa-mir-378e hsa-mir-521-1 hsa-mir-199a-1 hsa-mir-610 hsa-mir-539 hsa-mir-320c-2 hsa-mir-92a-2 hsa-mir-7-2 hsa-mir-630 hsa-mir-20a hsa-mir-503
hsa-mir-602 hsa-mir-328 hsa-mir-103a-2 hsa-mir-874 hsa-mir-411 hsa-mir-615 hsa-mir-128-2 hsa-mir-182 hsa-mir-1229 hsa-mir-521-2 hsa-mir-18a hsa-mir-9-1 hsa-mir-455 hsa-mir-1469 hsa-mir-26a-2 hsa-mir-516a-2 hsa-mir-181c hsa-mir-370 hsa-mir-138-2 hsa-mir-658 hsa-mir-633 hsa-mir-92a-1 hsa-mir-655 hsa-mir-548a-2 hsa-mir-1323
hsa-mir-518e hsa-mir-571 hsa-mir-550a-3 hsa-mir-548d-1 hsa-mir-657 hsa-mir-515-1 hsa-mir-132 hsa-mir-451b hsa-mir-663a hsa-mir-520c hsa-mir-493 hsa-mir-495 hsa-mir-320e hsa-mir-136 hsa-mir-101-2 hsa-mir-147b hsa-mir-1302-1 hsa-mir-941-3 hsa-mir-449b hsa-mir-155 hsa-mir-222 hsa-mir-650 hsa-mir-99a hsa-mir-378d-2 hsa-mir-572
hsa-mir-185 hsa-mir-30c-1 hsa-mir-1179 hsa-mir-10a hsa-mir-548a-3 hsa-mir-599 hsa-mir-100 hsa-mir-422a hsa-mir-135a-2 hsa-mir-323b hsa-mir-148b hsa-mir-1228 hsa-mir-181a-1 hsa-mir-377 hsa-mir-574 hsa-mir-512-1 hsa-mir-186 hsa-mir-484 hsa-mir-200a hsa-mir-124-1 hsa-mir-1-1 hsa-mir-637 hsa-mir-27a hsa-mir-329-2 hsa-mir-885
hsa-mir-711 hsa-mir-151a hsa-mir-146b hsa-mir-518c hsa-mir-632 hsa-mir-1181 hsa-mir-193a hsa-mir-33a hsa-mir-378i hsa-mir-922 hsa-mir-149 hsa-mir-1909 hsa-mir-297 hsa-mir-196a-2 hsa-mir-1302-4 hsa-mir-570 hsa-mir-141 hsa-mir-509-1 hsa-mir-199b hsa-let-7f-2 hsa-mir-429 hsa-mir-629 hsa-mir-1233-1 hsa-mir-153-1 hsa-mir-24-2
hsa-mir-99b hsa-mir-194-1 hsa-mir-513b hsa-mir-551a hsa-mir-151b hsa-mir-507 hsa-mir-873 hsa-mir-378c hsa-mir-497 hsa-mir-212 hsa-mir-520e hsa-mir-127 hsa-mir-483 hsa-mir-216b hsa-mir-302c hsa-mir-513c hsa-mir-373 hsa-let-7f-1 hsa-mir-374b hsa-mir-128-1 hsa-mir-1302-2 hsa-mir-143 hsa-mir-16-2 hsa-let-7g hsa-mir-718
hsa-mir-96 hsa-mir-205 hsa-let-7a-1 hsa-let-7d hsa-mir-425 hsa-mir-1273c hsa-mir-550a-1 hsa-mir-376a-2 hsa-mir-383 hsa-mir-1233-2 hsa-mir-365b hsa-mir-363 hsa-mir-93 hsa-mir-504 hsa-mir-181a-2 hsa-mir-514a-1 hsa-mir-941-4 hsa-mir-661 hsa-mir-3196 hsa-mir-508 hsa-mir-194-2 hsa-mir-1249 hsa-mir-944 hsa-mir-1299 hsa-mir-550b-1
hsa-mir-320c-1 hsa-mir-34b hsa-mir-1245a hsa-mir-224 hsa-mir-450a-1 hsa-mir-519b hsa-mir-105-2 hsa-mir-1301 hsa-mir-561 hsa-mir-577 hsa-mir-367 hsa-mir-214 hsa-mir-23b hsa-mir-510 hsa-mir-516a-1 hsa-mir-129-2 hsa-mir-19b-1 hsa-mir-1286 hsa-mir-519e hsa-mir-519d hsa-mir-30d hsa-mir-381 hsa-mir-567 hsa-mir-152 hsa-let-7i
hsa-mir-122 hsa-mir-296 hsa-mir-3148 hsa-mir-569 hsa-mir-301a hsa-mir-133a-1 hsa-mir-133b hsa-mir-3163 hsa-mir-449a hsa-mir-532 hsa-mir-27b hsa-mir-557 hsa-mir-153-2 hsa-mir-146a hsa-mir-760 hsa-mir-621 hsa-mir-32 hsa-mir-298 hsa-mir-384 hsa-mir-544b hsa-mir-1260a hsa-mir-519a-2 hsa-mir-382 hsa-mir-526a-2 hsa-mir-30e
hsa-mir-24-1 hsa-mir-4306 hsa-mir-26a-1 hsa-mir-448 hsa-mir-29b-1 hsa-mir-1290 hsa-mir-506 hsa-mir-379 hsa-mir-335 hsa-mir-34a hsa-mir-26b hsa-mir-346 hsa-mir-1827 hsa-mir-617 hsa-mir-519a-1 hsa-mir-181b-1 hsa-mir-542 hsa-mir-598 hsa-mir-4257 hsa-mir-512-2 hsa-mir-323a hsa-mir-485 hsa-mir-513a-1 hsa-mir-584 hsa-mir-105-1
hsa-mir-550a-2 hsa-mir-1224 hsa-mir-520b hsa-mir-330 hsa-mir-371a hsa-mir-608 hsa-mir-550b-2 hsa-mir-509-2 hsa-mir-378h hsa-mir-126 hsa-mir-544a hsa-mir-520g hsa-mir-1227 hsa-mir-135a-1 hsa-mir-505 hsa-mir-514a-2 hsa-mir-1258 hsa-mir-548d-2 hsa-mir-1302-6 hsa-mir-302e hsa-mir-362 hsa-mir-25 hsa-mir-592 hsa-mir-338 hsa-mir-941-1
hsa-mir-490 hsa-mir-3130-2 hsa-mir-320d-2 hsa-mir-451a hsa-mir-668 hsa-mir-150 hsa-mir-142 hsa-mir-595 hsa-let-7a-2 hsa-mir-345 hsa-mir-300 hsa-mir-933 hsa-mir-518b hsa-mir-767 hsa-mir-190b hsa-mir-337 hsa-mir-1271 hsa-mir-187 hsa-mir-139 hsa-mir-520a hsa-mir-374a hsa-mir-1293 hsa-mir-331 hsa-mir-1246 hsa-mir-33b
hsa-mir-365a hsa-mir-211 hsa-mir-525 hsa-mir-199a-2 hsa-mir-612 hsa-mir-659 hsa-mir-449c hsa-mir-675 hsa-mir-642b hsa-mir-431 hsa-mir-519c hsa-mir-9-3 hsa-mir-1285-1 hsa-mir-646 hsa-mir-628 hsa-mir-522 hsa-mir-320b-1 hsa-mir-603 hsa-mir-2110 hsa-mir-183 hsa-mir-1302-5 hsa-mir-378a hsa-mir-10b hsa-mir-320b-2 hsa-mir-133a-2
hsa-mir-302d hsa-mir-339 hsa-mir-1256 hsa-mir-1302-8 hsa-mir-210 hsa-mir-15b hsa-mir-216a hsa-mir-3940 hsa-mir-491 hsa-mir-320d-1 hsa-mir-498 hsa-mir-499b hsa-mir-663b hsa-mir-642a hsa-mir-591 hsa-mir-103b-1 hsa-mir-130a hsa-mir-1305 hsa-mir-340 hsa-mir-1234 hsa-mir-509-3 hsa-mir-671 hsa-mir-301b hsa-mir-140 hsa-mir-501
hsa-mir-652 hsa-mir-30c-2 hsa-mir-221 hsa-let-7a-3 hsa-mir-138-1 hsa-mir-3151 hsa-mir-101-1 hsa-mir-638 hsa-mir-452 hsa-mir-103b-2 hsa-mir-190a hsa-mir-320a hsa-mir-514a-3 hsa-mir-326 hsa-mir-181d hsa-mir-3179-3 hsa-mir-1322 hsa-mir-34c hsa-mir-134 hsa-mir-515-2 hsa-mir-527 hsa-mir-7-1 hsa-mir-524 hsa-mir-144 hsa-mir-193b
hsa-mir-409 hsa-mir-622 hsa-mir-20b hsa-mir-708 hsa-mir-18b hsa-mir-125a hsa-mir-500a hsa-mir-28 hsa-mir-590 hsa-mir-30b hsa-mir-106a hsa-mir-744 hsa-mir-520d hsa-mir-487a hsa-mir-195 hsa-mir-376b hsa-mir-625 hsa-mir-135b hsa-mir-378f hsa-mir-1-2 hsa-mir-30a hsa-mir-125b-2 hsa-mir-1302-3 hsa-mir-29c hsa-mir-218-1
hsa-mir-369 hsa-mir-766 hsa-mir-640 hsa-mir-154 hsa-mir-548b hsa-mir-520f hsa-mir-492 hsa-mir-29a hsa-mir-450b hsa-mir-2355 hsa-mir-21 hsa-mir-502 hsa-mir-31 hsa-let-7e hsa-mir-1245b hsa-mir-302f hsa-mir-200b hsa-mir-218-2 hsa-mir-208a hsa-mir-98 hsa-mir-636 hsa-mir-1471 hsa-mir-454 hsa-mir-518f hsa-mir-181b-2
hsa-mir-548c hsa-mir-433 hsa-mir-1266 hsa-mir-23a hsa-mir-526a-1 hsa-let-7b hsa-mir-593 hsa-mir-130b hsa-mir-22 hsa-mir-202 hsa-mir-378g hsa-mir-575 hsa-mir-1183 hsa-mir-1275 hsa-mir-517c hsa-mir-329-1 hsa-mir-487b hsa-mir-516b-1 hsa-mir-1285-2 hsa-mir-376a-1 hsa-mir-19b-2 hsa-mir-129-1 hsa-mir-499a hsa-mir-765 hsa-mir-188
hsa-mir-378d-1 hsa-mir-302a hsa-mir-518a-1 hsa-mir-200c hsa-mir-124-3 hsa-mir-92b hsa-mir-624 hsa-mir-191 hsa-mir-19a hsa-mir-520h hsa-mir-1297 hsa-mir-758 hsa-mir-15a hsa-mir-2861 hsa-mir-29b-2 hsa-mir-223 hsa-mir-145 hsa-mir-1303 hsa-mir-1207 hsa-mir-299 hsa-mir-361 hsa-mir-488 hsa-mir-1915 hsa-mir-148a hsa-mir-196b
hsa-mir-410 hsa-mir-423 hsa-mir-106b hsa-mir-325 hsa-mir-124-2 hsa-mir-432 hsa-mir-204 hsa-mir-17 hsa-mir-583 hsa-mir-1231 hsa-mir-647 hsa-mir-1296 hsa-mir-208b hsa-mir-518a-2 hsa-mir-552 hsa-mir-513a-2 hsa-mir-376c hsa-mir-375 hsa-mir-1202 hsa-mir-660 hsa-mir-192 hsa-mir-196a-1 hsa-mir-324 hsa-mir-596 hsa-mir-372
hsa-mir-489 hsa-mir-3179-2 hsa-mir-1302-7 hsa-mir-103a-1 hsa-mir-523 hsa-mir-197 hsa-mir-217 hsa-mir-125b-1 hsa-mir-450a-2 hsa-mir-424 hsa-mir-614 hsa-mir-517a hsa-mir-494 hsa-mir-147a hsa-mir-548a-1 hsa-mir-500b hsa-mir-516b-2 hsa-mir-16-1 hsa-mir-564 hsa-mir-215 hsa-mir-601 hsa-mir-378b hsa-mir-616 hsa-mir-605
